GO term: cytosolic ribosome
Species: Candida albicans SC5314
Database: Gene Ontology annotations
Description: A ribosome located in the cytosol.
Identifier: GO:0022626
Parent terms: is a ribosome; part of cytosol
Child terms with annotated genes: cytosolic large ribosomal subunit (48); cytosolic small ribosomal subunit (33)
Aspect: cellular component
Evidence codes: IBA biological aspect of ancestor; IDA direct assay

Genes annotated directly (4):
- DOM34: is active in, IBA
- SUP35 (translation termination factor GTPase eRF3): located in, IDA PMID:11932450
- UBI3 (ubiquitin-ribosomal 40S subunit protein S31 fusion protein): is active in, IBA
- UBI4 (ubiquitin): is active in, IBA

Further genes annotated to more specific terms (81):
- RPS9B (40S ribosomal protein uS4)
- RPS22A (40S ribosomal protein uS8)
- RPL38 (60S ribosomal protein eL38)
- CAALFM_C103620CA (40S ribosomal protein uS8)
- RPL23A (60S ribosomal protein uL14)
- RPS7A (40S ribosomal protein eS7)
- RPS16A (40S ribosomal protein uS9)
- RPS42 (40S ribosomal protein eS4)
- RPL5 (60S ribosomal protein uL18)
- RPS20 (40S ribosomal protein uS10)
- RPL10A (60S ribosomal protein uL1)
- RPS21B (40S ribosomal protein eS21)
- RPL7 (Rpl7p)
- RPS13 (40S ribosomal protein uS15)
- RPS3 (40S ribosomal protein uS3)
- RPS21 (40S ribosomal protein uS5)
- RPL19A (60S ribosomal protein eL19)
- RPS15 (40S ribosomal protein uS19)
- RPL8B (60S ribosomal protein eL8)
- RPL42 (60S ribosomal protein eL42)
- RDN18 (18S ribosomal RNA)
- RPL13 (60S ribosomal protein eL13)
- RPL4B (60S ribosomal protein uL4)
- RPL21A (60S ribosomal protein eL21)
- RPL10 (60S ribosomal protein uL16)
- RPS1 (40S ribosomal protein eS1)
- RPL20B (60S ribosomal protein eL20)
- RPL2 (60S ribosomal protein uL2)
- RDN58 (5.8S ribosomal RNA)
- RPL12 (60S ribosomal protein uL11)
- RPL35 (60S ribosomal protein uL29)
- CAALFM_C106890CA (60S ribosomal protein eL34)
- RPS12 (40S ribosomal protein eS12)
- RPL15A (60S ribosomal protein eL15)
- CAALFM_C102330CA (60S ribosomal protein uL24)
- RPL39 (60S ribosomal protein eL36)
- RPL29 (60S ribosomal protein eL29)
- RPP0 (60S ribosomal protein uL10)
- RPL18 (60S ribosomal protein eL18)
- RPL25 (60S ribosomal protein uL23)
- RPS17B (40S ribosomal protein eS17)
- RPS30 (40S ribosomal protein eS30)
- RPL24A (60S ribosomal protein eL24)
- RDN25 (25S ribosomal RNA)
- RPS5 (40S ribosomal protein uS7)
- RPL3 (60S ribosomal protein uL3)
- RPP1B (ribosomal protein P1 beta)
- RPS27A (40S ribosomal protein eS27)
- RPL27A (60S ribosomal protein eL27)
- RPS28B (40S ribosomal protein eS28)
- RPL17B (60S ribosomal protein uL22)
- CAALFM_C205410WA (60S ribosomal protein eL31)
- RDN5 (5S ribosomal RNA)
- RPL14 (60S ribosomal protein eL14)
- RPS10 (40S ribosomal protein eS10)
- CAALFM_C501540WA (40S ribosomal protein uS17)
- RPS26A (40S ribosomal protein eS26)
- RPS27 (40S ribosomal protein eS27)
- RPS24 (40S ribosomal protein eS24)
- RPL6 (60S ribosomal protein eL6)
- CAALFM_C105720WA (60S ribosomal protein uL30)
- RPL16A (60S ribosomal protein uL13)
- CAALFM_CR08480CA (40S ribosomal protein uS14)
- CAALFM_C205710CA (60S ribosomal protein eL33)
- RPP1A (ribosomal protein P1)
- RPS25B (40S ribosomal protein eS25)
- RPS4A (40S ribosomal protein eS4)
- RPL82 (60S ribosomal protein eL8)
- RPS8A (40S ribosomal protein eS8)
- RPS23A (40S ribosomal protein uS12)
- RPS19A (40S ribosomal protein eS19)
- CAALFM_C106470WA (60S ribosomal protein eL39)
- RPS14B (40S ribosomal protein uS11)
- RPL30 (60S ribosomal protein eL30)
- RPL43A (60S ribosomal protein eL43)
- RPL32 (60S ribosomal protein eL32)
- RPL28 (60S ribosomal protein uL15)
- RPL9B (60S ribosomal protein uL6)
- YST1 (40S ribosomal protein uS2)
- RPL11 (60S ribosomal protein uL5)
- RPL37B (60S ribosomal protein eL37)
